# fatty acid β-oxidation I

Organism: Mus musculus
Source: MouseCyc, ConsensusPathDB

Genes (27):
Acsbg1, Eci1, Hadhb, Acadsb, Acox2, Acad11, Acaa1a, Hadh, Acsm1, Acadvl, Hsd17b4, Slc27a6, Iws1, Hsd17b10, Slc27a5, Acsl3, Acsbg2, Acsl5, Hadha, Ehhadh, Slc27a2, Acsl4, Eci2, Acadm, Acaa2,
Acad8, Acsl6
